# adenylate cyclase-activating G protein-coupled bile acid receptor signaling pathway

Organism: Mus musculus
Source: Gene Ontology annotations
Aspect: biological process
Evidence codes: IBA biological aspect of ancestor; IDA direct assay; IEA electronic annotation; ISO sequence orthology

An adenylate cyclase-activating G protein-coupled receptor signaling pathway initiated by a ligand binding to a bile acid receptor on the surface of the target cell, and ending with the regulation of a downstream cellular process.

Genes annotated directly (3):
- Gnas (GNAS complex locus): involved in, ISO
- Mrgpre (MAS-related GPR, member E): involved in, IDA PMID:40446798; IEA; ISO
- Gpbar1 (G protein-coupled bile acid receptor 1): involved in, IDA PMID:16400329; IBA; ISO

Genes annotated directly: involved in, IEA (14):
- Mrgpra1 (MAS-related GPR, member A1)
- Mrgpra2a (MAS-related GPR, member A2A)
- Mrgpra2b (MAS-related GPR, member A2B)
- Mrgpra3 (MAS-related GPR, member A3)
- Mrgpra4 (MAS-related GPR, member A4)
- Mrgpra5 (MAS-related GPR, member A5)
- Mrgpra6 (MAS-related GPR, member A6)
- Mrgpra7 (MAS-related GPR, member A7)
- Mrgpra8 (MAS-related GPR, member A8)
- Mrgpra9 (MAS-related GPR, member A9)
- Mrgprb4 (MAS-related GPR, member B4)
- Mrgprb8 (MAS-related GPR, member B8)
- Mrgprx1 (MAS-related GPR, member X1)
- Mrgprx2 (MAS-related GPR, member X2)

Identifier: GO:0038184
Parent terms: is a cell surface receptor signaling pathway; is a adenylate cyclase-activating G protein-coupled receptor signaling pathway; is a bile acid signaling pathway
